Organism: Homo sapiens
Source: KEA3, GTEx.coexp library
Content: genes co-expressed with the kinase across GTEx samples

Co-expressed genes (300):
FCGR1BP HEXIM2 LAT2 GMPR LACTB LINC00910 PIGBOS1 CDK5RAP2 RAPSN ARHGDIB SCNM1 AP5B1 SDHAF2 PYGM STAC3 JSRP1 TNPO3 UBE2D1 YIPF1 CKLF GLT1D1 SLC22A4 ZNF586 SLC31A2 GEMIN7
BIN2 LINC02035 GPR141 CNEP1R1 NFE2 NKAP CAB39 NINJ2 SLC9A8 IL18RAP NCF4 BRF2 NCF4-AS1 LENG1 LILRA5 ST20 FPR1 DYSF APBB1IP DDX59 SNX20 TLR1 TIPE2 EGLN1 OSBPL11
IL10RB BACC1 ICAM3 VCPIP1 FPR2 LILRA2 TASL ALOX5AP QTGAL APOBR SIRPB2 LSMEM1 GYG1 CDC26 CHMP6 IGSF6 FHL3 GNG5 UBR5-DT TNFRSF10C LILRB3 SPPL2A GNL3L H2BC4 SNAI3
NCF2 NQO2 ZMAT5 C1orf162 ZNF672 FGR PCNT PDSS1 KBTBD4 SIGLEC9 NAIP SRRD P2RY13 DHRS7 RASGRP4 TTI2 LILRA6 SIRPB1 LINGO4 PLBD1 UBOX5 TMEM186 PPP6C RYR1 MRPL44
MCEMP1 AGTRAP PRPF18 CCDC32 AOAH-IT1 SELL VTI1A ZNF787 TIMM17B EMC3 RNF123 EXOC6 C2orf68 TFEB H3-3A CD53 SLC7A6OS RPS6KA1 IFITM2 TMCC3 ZNF143 SELPLG IP6K3 PIK3CD-AS1 CFLAR-AS1
IDI2 DOK3 ARSG NT5C3A CCNDBP1 AMPD3 LINC01353 SLC49A4 KLHL41 MED18 TMEM11 SSH2 LSM10 SMAP1 MEMO1 CEACAM21 LSM12 MRPS18A IL6R ZNF341 TBCC ISY1 RELT TWF2 C3orf86P
NLRC4 GCA ALPL LINC02285 CYB5R4 USP10 CLEC4A EIF4E2 TCEANC2 NRDE2 MLX PADI2 AIMP2 GPATCH3 CSF2RA FEM1A BORCS6 SHLD1 RPS6KA3 ZNF79 MTMR14 CTDNEP1 KLLN MAD2L1BP SH2B2
VIM-AS1 TMLHE RBM15-AS1 RAB5IF CLEC4E SLC43A2 TAF12 MSRB1 ZNF592 NCF1C FADD C18orf21 ARL11 PUDP NMI CYREN TADA2B RPP25L ZNF865 PPP1R3D TFIP11 CRNKL1 FAM89B GMFG SOS2
SWSAP1 PLGRKT PPP3CB-AS1 DNTTIP1 PIRAT1 TMEM60 MPPE1 PEAK3 PELATON C19orf38 PVRIG AQP9 S1PR4 FBXO6 UBAP1 CUTC RAF1 RAMAC FUT7 MED11 LCP1 CEACAM4 RHOG GPSM3 RGL4
NAIF1 PRKCQ ADSL SLC15A4 SLC16A3 DNASE1L1 FRAT1 TPK1 MSL3 AGO2 EVI2B SH3GLB1 DUSP28 SIGLEC5 KLHL8 FBXO38 SUPT4H1 TLR8 FCER1G FCGR2A CSF3R TM6SF1 ZNF438 RCSD1 ALOX12-AS1
EXOC8 ASB16 CASP5 DEDD SNRNP35 RARA-AS1 ALKBH1 TREML2 FRAT2 KCNJ2-AS1 AKIRIN2 PLCL2 C16orf54 NMNAT1 CHMP1B PCBP1 DUSP13B LINC00528 NLRP12 RGS18 SDHAF3 PIK3CG LIX1L-AS1 TLR9 LINC02908
CLEC4D TPM3 NME6 NUDT22 TLR6 NSUN5 HCK KCNH7 SPI1 ST3GAL2 CARD8-AS1 UBALD2 CHRNA10 ASB8 COP1 TYW2 RIPOR2 ZNF236-DT HSPBAP1 TMEM140 TRIM52-AS1 CST7 RGS19 NRBF2 B9D2

Kinase: MAP2K6 (mitogen-activated protein kinase kinase 6)
